Organism: Homo sapiens
Source: miEAA, miRBase Seed family mature

microRNAs (1):
hsa-miR-4475

microRNA set: AAGGGAC
